regulation of translation (GO:0006417)
Caenorhabditis elegans, WormEnrichr library Coexpression Predicted GO Biological Process 2018

Set type: genes predicted for the term from their co-expression with genes already linked to it

Genes (200):
acly-2, aka-1, algn-8, ama-1, ani-1, ani-2, apc-17, atl-1, C01F1.6, catp-6, cdc-48.1, cdc-48.2, cdk-2, cec-10, ced-3, cept-2, cgh-1, chc-1, chin-1, chl-1, cin-4, clh-5, clk-2, cmtr-1, coh-4,
cpar-1, cpb-3, cpg-1, cpg-2, cra-1, csr-1, cul-3, cye-1, cyp-31A2, cyp-31A3, dagl-2, dis-3, dna-2, dog-1, dro-1, drp-1, ect-2, eel-1, efa-6, egg-4, egg-5, egl-45, ego-1, eif-2A, elli-1,
erfa-3, exos-4.2, F25G6.9, F26F2.7, F44E7.4, F52C6.3, fkb-6, gex-3, gfat-1, gfat-2, gla-3, gld-1, gld-3, gld-4, glh-2, glp-1, hcp-1, him-1, him-6, hmp-2, hrde-1, hrpk-1, hsp-1, hsp-90, htp-3,
icp-1, ife-3, ima-2, imb-3, ints-1, ints-2, K12D12.5, kars-1, kca-1, kin-4, klp-19, let-711, lex-1, lin-36, lin-41, luc-7L3, M04F3.5, mars-1, mel-28, met-2, mex-1, mex-5, mlst-8, mre-11, mrp-4,
mrp-7, msh-6, mut-14, mut-7, natc-1, nfx-1, nhl-2, nmy-2, nos-1, nos-3, npp-10, npp-14, npp-15, npp-21, npp-3, npp-6, npp-7, npp-9, nprt-1, ntl-2.2, ocrl-1, orc-1, par-3, par-4, pgap-1,
plk-2, pms-2, pold-1, pole-1, polq-1, prde-1, prg-1, psme-4, ptr-2, puf-3, puf-5, puf-8, pup-2, pygl-1, R06F6.8, rcor-1, rga-3, rga-4, rme-2, rnp-8, rod-1, rpn-1, rpn-2, rpn-5, rrf-3,
rsa-2, rtel-1, samp-1, sart-3, scc-1, scc-2, scc-3, sdha-2, sec-31, sel-5, sep-1, set-9, smc-4, smgl-2, snpc-1.2, spd-1, sqv-5, such-1, sun-1, T05H10.1, taf-6.2, tat-3, tbc-20, tbcd-1, tbck-1,
thum-1, tim-1, top-3B, uba-1, uba-2, ufd-3, usip-1, usp28, vbh-1, vha-7, vps-35, wago-4, wee-1.3, wrn-1, wve-1, xpc-1, xpd-1, xpf-1, xpo-3, Y57A10A.31, zif-1, zipt-7.1, zwl-1, zyg-8, zyg-9
